Organism: Mus musculus (genes given as human orthologs)
Source: Harmonizome
observed phenotypes of transgenic mice collected from mouse phenotyping studies

AATF, CDH1, CDK8, KIF11, RBM19, XAB2 (failure of morula compaction; inability to initiate or maintain the first cell differentiation event in mammalian development, occurring at the late eight-cell stage in the mouse, whereby cells on the outer part of the morula become flattened and bound tightly together with the formation of desmosomes and gap junctions, becoming nearly indistinguishable (Mammalian Phenotype Ontology, MP_0012111))
AGTR1, WT1 (juxtaglomerular cell hyperplasia; increased number of the specialized smooth muscle cells that synthesize, store, and secrete renin and are found in the wall of each afferent arteriole of a kidney glomerulus near its point of entry adjacent to a macula densa (Mammalian Phenotype Ontology, MP_0011301))
GDF11, HOXA11, HOXD11, RPL24 (increased lumbar vertebrae number; increased number of the six bony segments of the spine located anterior to the sacral vertebrae and posterior to the thoracic vertebrae (Mammalian Phenotype Ontology, MP_0004650))
CD19, IFNG (decreased anti-double stranded dna antibody level; reduced level of antibodies to double stranded DNA present in the sera (Mammalian Phenotype Ontology, MP_0004798))
ABCA12 (everted lip; an outward turning of the inner surface of the lip (Mammalian Phenotype Ontology, MP_0003773))
EGR2, ZIC2 (decreased rhombomere 5 size; reduced size of the fifth transiently divided segment of the developing rhombencephalon; rhombomeres are lineage restricted, express different genes from one another, and adopt different developmental fates; rhombomeres are numbered in caudal to rostral order (Mammalian Phenotype Ontology, MP_0012801))
LAMA3, SAV1 (disorganized suprabasal layer; derangement of the pattern of the suprabasal layer of the skin (Mammalian Phenotype Ontology, MP_0001235))
LOX (supravalvar aortic stenosis; a narrowing, diffuse constriction or obstruction of the ascending aorta located just distal to the aortic valve at the aortic root (Mammalian Phenotype Ontology, MP_0010471))
CACNA1A (decreased excitatory postsynaptic current amplitude; reduction in the size (height or maximum displacement) of the evoked excitatory postsynaptic current wave (Mammalian Phenotype Ontology, MP_0011270))
CYP11A1, FKBP4, FOXP3 (absent prostate gland anterior lobe; absence of the rodent prostate lobe that appears as a thin tubular structure, attached to the lesser curvature of the paired seminal vesicles (Mammalian Phenotype Ontology, MP_0002771))
EFNB2, EPHB2, FGF10, FGFR2, FKBP4, HOXA13 (abnormal external urethral orifice morphology; any structural anomaly of the external opening or orifice of the urethra through which urine and seminal fluid (in males only) leave the body; in males the meatus presents as a vertical slit normally positioned at the tip of glans penis; in females the meatus is located between the clitoris and the vagina in the vulvular vestibule of the female genitalia (Mammalian Phenotype Ontology, MP_0011796))
NOS3 (abnormal fetal cardiomyocyte apoptosis; change in the timing or the number of fetal cardiomyocytes undergoing programmed cell death (Mammalian Phenotype Ontology, MP_0011391))
DACT2, EPPK1 (increased keratinocyte migration; increased or faster movement of keratinocyes or their precursors to the appropriate location in the body (Mammalian Phenotype Ontology, MP_0012193))
PPT1, SMPD1 (brain atrophy; Partial or complete wasting (loss) of brain tissue that was once present. (Human Phenotype Ontology, HP_0012444))
MGAT4B (abnormal circulating factor viii level; aberrant levels of the antihemophilic factor that is part of the factor VIII/von Willebrand factor complex; it is produced in the liver and acts in the intrinsic pathway of blood coagulation; it serves as a cofactor in factor X activation and this action is markedly enhanced by small amounts of thrombin (Mammalian Phenotype Ontology, MP_0012327))
ANTXR1, CTSV, DCN, ITGA11, POSTN (abnormal periodontal ligament morphology; any structural anomaly of the fibrous connective tissue that surrounds the root of a tooth, separating it from and attaching it to the alveolar bone; normally extends from the base of the gingival mucosa to the fundus of the bony socket, and its main function is to hold the tooth in its socket (Mammalian Phenotype Ontology, MP_0003668))
DNER, LYST (ectopic bergmann glia cells; abnormal position of one or more astrocyte-type glia cells associated with Purkinje cells in the cerebellum (Mammalian Phenotype Ontology, MP_0002763))
CHRNA4, CHRNA7, CHRNB2 (abnormal nicotine-mediated receptor currents; change in the measured amplitude, current density or duration of response to stimulation of nicotinic receptors (Mammalian Phenotype Ontology, MP_0009475))
IL2RG (abnormal basophil physiology; any functional anomaly of the leukocyte that contains granules that stain with basic dyes (Mammalian Phenotype Ontology, MP_0002464))
ELN (abnormal aortic valve anulus morphology; any structural anomaly of the fibrous ring of the aortic valve that attaches the cusps of aortic valve to the wall of left ventricle, and which consists of portions of the fibrous scallops of the posterior, right anterior and left anterior cusps (Mammalian Phenotype Ontology, MP_0010598))
NOS3 (increased fetal cardiomyocyte apoptosis; increase in the number of fetal cardiomyocytes undergoing programmed cell death (Mammalian Phenotype Ontology, MP_0011392))
MEN1, SPTBN1 (increased adrenal cortical tumor incidence; greater than the expected number of neoplams in the adrenal cortex occurring in a specific population in a given time period (Mammalian Phenotype Ontology, MP_0010366))
AIRE, CCR7, FAS, IL12RB2, TRAF3IP2 (submandibular gland inflammation; local accumulation of fluid, plasma proteins, and leukocytes in either of the large major salivary glands situated beneath the mandible (Mammalian Phenotype Ontology, MP_0008879))
CRTC3, LRP6, SERTAD2 (increased brown fat cell number; increase in the number of fat cells from the thermogenic form of adipose tissue (Mammalian Phenotype Ontology, MP_0009127))
ARL4D, GCLC, KAZN, NCR1, KMT5B, ZNF335 (decreased cd8-positive, alpha-beta memory t cell number; decreased number of CD8-positive, alpha-beta T cells with memory phenotype indicated by being CD45RO and CD127-positive, or also described as being CD25-negative, CD44-high, and CD122- high (Mammalian Phenotype Ontology, MP_0010839))
P2RX2, SDHD (abnormal carotid body physiology; any functional anomaly in a small epithelioid structure consisting of a small cluster of chemoreceptive and supporting cells located near the bifurcation of the common carotid artery that serves as a chemoreceptive organ that senses the pH, carbon dioxide, and oxygen concentrations in the blood and plays a crucial role in their homeostatic control (Mammalian Phenotype Ontology, MP_0003438))
ESR1, LIN28A, MCM9, RAD21L1, RSPO1, ZC3HC1 (decreased primordial ovarian follicle number; fewer than normal numbers of the ovarian follicle in which the primary oocyte is surrounded by a single layer of flattened follicular cells; primordial follicles are indiscernible to the naked eye and develop to primary, secondary, and finally mature vesicular follicles (Mammalian Phenotype Ontology, MP_0011121))
AR, BCL2L2, CNOT7, FSHR, SIX5, SLC4A2 (sertoli cell hypoplasia; decreased number of cells of the seminiferous tubules that create the blood-testes barrier and enable spermatogenesis (Mammalian Phenotype Ontology, MP_0005250))
APOE, DHCR7, MBP, NPC1, SC5D, SREBF2 (decreased brain cholesterol level; less than normal amount in the brain of the principal sterol of vertebrates and the precursor of many steroids, including bile acids and steroid hormones; it is a component of the plasma membrane lipid bilayer and of plasma lipoproteins and can be found in all animal tissues (Mammalian Phenotype Ontology, MP_0010161))
FOXI1 (dilated lateral semicircular canal; stretched or widened aperture of the luminal space of the lateral semicircular canal (Mammalian Phenotype Ontology, MP_0006015))

Collection: MPO Gene-Phenotype Associations
